regulation of bone mineralization
Homo sapiens, Gene Ontology annotations

Any process that modulates the frequency, rate or extent of bone mineralization.

Identifier: GO:0030500
Parent terms: is a regulation of ossification; is a regulation of biomineral tissue development
Regulates: regulates bone mineralization
Child terms with annotated genes: positive regulation of bone mineralization (41); negative regulation of bone mineralization (16)
Aspect: biological process
Evidence codes: IBA biological aspect of ancestor; IC inferred by curator; IDA direct assay; IEA electronic annotation; IMP mutant phenotype; ISS sequence or structural similarity; NAS non-traceable author statement; TAS traceable author statement

Genes annotated directly (17):
- NBR1 (NBR1 autophagy cargo receptor): involved in, ISS; IEA
- STATH (statherin): involved in, IEA
- NOTUM (notum, palmitoleoyl-protein carboxylesterase): acts upstream of or within, IDA PMID:30622831; IMP PMID:30622831
- AHSG (alpha 2-HS glycoprotein): involved in, NAS PMID:3474608
- DDR2 (discoidin domain receptor tyrosine kinase 2): involved in, IMP PMID:20564243
- ECM1 (extracellular matrix protein 1): involved in, IBA; IEA
- BGLAP (bone gamma-carboxyglutamate protein): involved in, IEA
- ADGRG6 (adhesion G protein-coupled receptor G6): involved in, ISS
- TXLNG (taxilin gamma): involved in, ISS; IEA
- ENPP1 (ectonucleotide pyrophosphatase/phosphodiesterase 1): involved in, IC PMID:10513816; IBA
- S1PR1 (sphingosine-1-phosphate receptor 1): involved in, ISS; IEA
- ANKH (ANKH inorganic pyrophosphate transport regulator): involved in, TAS PMID:11326272; ISS; IEA
- BMP2K (BMP2 inducible kinase): involved in, IBA
- SGMS2 (sphingomyelin synthase 2): involved in, IMP PMID:30779713
- TWIST1 (twist family bHLH transcription factor 1): involved in, IMP PMID:19597909
- MGP (matrix Gla protein): involved in, IEA
- CYP27B1 (cytochrome P450 family 27 subfamily B member 1): involved in, IMP PMID:9415400

Further genes annotated to more specific terms (52):
ACTN3, ACVR1, ACVR2A, ACVR2B, ADGRV1, ALOX5, ANO6, ATP2B1, ATRAID, BCOR, BMP2, BMP4, BMP6, BMP7, BMPR1A, BMPR1B, BMPR2, CCL3, CCN1, CCR1, FBN2, FGF23, FZD9, GPM6B, GREM1,
ISG15, KL, LTF, MEF2C, MIR208A, NELL1, OSR1, OSR2, P2RX7, PKDCC, PTH, PTK2B, PTN, RFLNA, RFLNB, RXRA, RXRB, SLC20A2, SLC8A1, SMAD3, SRGN, TENT5A, TFAP2A, TMEM119, TRPM4,
VDR, WNT4
